Hdac1 (histone deacetylase 1) (part 3 of 4)
Mus musculus, TFLink, small- and large-scale evidence

Targets, continued:
Mpdz, Mpg, Mphosph10, Mphosph6, Mphosph9, Mpi, Mplkip, Mpnd, Mpp3, Mppe1, Mpped2, Mprip, Mpst, Mpv17, Mpv17l, Mpv17l2, Mpz, Mpzl1, Mr1, Mras, Mrc1, Mrc2, Mre11a, Mreg, Mrfap1,
Mrgbp, Mri1, Mrm1, Mrm2, Mrm3, Mrnip, Mroh1, Mroh5, Mroh8, Mrpl1, Mrpl10, Mrpl11, Mrpl12, Mrpl13, Mrpl14, Mrpl15, Mrpl16, Mrpl17, Mrpl18, Mrpl19, Mrpl2, Mrpl20, Mrpl21, Mrpl22, Mrpl24,
Mrpl27, Mrpl28, Mrpl3, Mrpl30, Mrpl32, Mrpl33, Mrpl34, Mrpl36, Mrpl37, Mrpl38, Mrpl39, Mrpl4, Mrpl40, Mrpl41, Mrpl43, Mrpl44, Mrpl45, Mrpl48, Mrpl49, Mrpl50, Mrpl51, Mrpl52, Mrpl53, Mrpl54, Mrpl55,
Mrpl57, Mrpl58, Mrpl9, Mrps10, Mrps11, Mrps12, Mrps14, Mrps15, Mrps16, Mrps17, Mrps18a, Mrps18b, Mrps18c, Mrps2, Mrps21, Mrps22, Mrps23, Mrps24, Mrps25, Mrps26, Mrps27, Mrps28, Mrps30, Mrps31, Mrps33,
Mrps34, Mrps35, Mrps5, Mrps6, Mrps7, Mrps9, Mrrf, Mrs2, Mrtfa, Mrtfb, Mrto4, Ms4a14, Ms4a20, Ms4a4a, Ms4a4b, Ms4a4c, Ms4a6b, Ms4a6c, Ms4a6d, Ms4a7, Msantd2, Msantd3, Msc, Msh2, Msh3,
Msh5, Msh6, Msi1, Msi2, Msl1, Msl2, Msl3, Msmo1, Msn, Msr1, Msrb1, Msrb2, Msrb3, Msto1, Msx3, Mt1, Mt2, Mta1, Mta2, Mtap, Mtarc2, Mtbp, Mtch1, Mtcl1, Mtcl2,
Mtco1, Mtcp1, Mtdh, Mterf2, Mterf3, Mterf4, Mtf1, Mtf2, Mtfmt, Mtfp1, Mtfr1, Mtfr1l, Mtfr2, Mtg1, Mtg2, Mthfd1, Mthfd1l, Mthfd2, Mthfd2l, Mthfr, Mthfsd, Mthfsl, Mtif2, Mtif3, Mtln,
Mtmr1, Mtmr10, Mtmr11, Mtmr12, Mtmr14, Mtmr2, Mtmr3, Mtmr4, Mtmr7, Mtmr9, Mtnap1, Mtnd1, Mtnd2, Mtnd3, Mtnd4, Mtnd4l, Mtnd6, Mto1, Mtor, Mtpap, Mtpn, Mtr, Mtres1, Mtrex, Mtrf1l,
Mtrr, Mtss1, Mtss2, Mttp, Mturn, Mtus1, Mtx1, Mtx3, Muc1, Mul1, Mus81, Mutyh, Mvd, Mvk, Mvp, Mx1, Mx2, Mxd1, Mxd3, Mxd4, Mxi1, Myadm, Myb, Mybbp1a, Mybl2,
Mybpc2, Myc, Mycbp, Mycbp2, Mycl, Mycn, Myd88, Mydgf, Myef2, Myg1, Myh10, Myh14, Myl12a, Myl12b, Myl2, Myl6, Myl6b, Mylip, Mylk, Mylk3, Mymx, Mynn, Myo10, Myo18a, Myo19,
Myo1b, Myo1c, Myo1d, Myo1e, Myo1f, Myo1g, Myo1h, Myo5a, Myo5b, Myo6, Myo9a, Myo9b, Myof, Myrf, Mysm1, Mzf1, Mzt1, Mzt2, N4bp2, N4bp2l1, N4bp2l2, N4bp3, Naa10, Naa12, Naa15,
Naa20, Naa25, Naa30, Naa35, Naa38, Naa40, Naa50, Naa60, Naa80, Naaa, Nab1, Nab2, Nabp1, Nabp2, Naca, Nacc1, Nacc2, Nadk, Nadk2, Nadsyn1, Nae1, Naf1, Nagk, Naglu, Nagpa,
Naif1, Naip2, Naip5, Naip6, Nalf2, Nampt, Nanos1, Nanos2, Nanp, Nans, Nap1l1, Nap1l2, Nap1l4, Napa, Napb, Napepld, Napg, Naprt, Napsa, Narf, Nars2, Nasp, Nat10, Nat2, Nat8f1,
Nat9, Natd1, Nav1, Nav2, Naxd, Naxe, Nbdy, Nbea, Nbeal1, Nbeal2, Nbn, Nbr1, Ncam1, Ncam2, Ncapd2, Ncapg, Ncapg2, Ncaph, Ncaph2, Ncbp1, Ncbp2, Ncbp2as2, Ncbp3, Nccrp1, Ncdn,
Nceh1, Ncf1, Ncf4, Nck1, Nck2, Nckap1, Nckap1l, Nckap5l, Nckipsd, Ncln, Ncoa1, Ncoa2, Ncoa4, Ncoa5, Ncoa6, Ncoa7, Ncor2, Ncs1, Ncstn, Ndc1, Ndc80, Nde1, Ndel1, Ndfip1, Ndfip2,
Ndor1, Ndrg1, Ndrg3, Ndrg4, Ndst3, Ndufa1, Ndufa10, Ndufa11, Ndufa12, Ndufa13, Ndufa2, Ndufa3, Ndufa5, Ndufa6, Ndufa7, Ndufa8, Ndufa9, Ndufab1, Ndufaf1, Ndufaf2, Ndufaf3, Ndufaf4, Ndufaf5, Ndufaf6, Ndufaf7,
Ndufaf8, Ndufb2, Ndufb3, Ndufb5, Ndufb6, Ndufb7, Ndufb8, Ndufb9, Ndufc1, Ndufc2, Ndufs1, Ndufs2, Ndufs3, Ndufs5, Ndufs6, Ndufs7, Ndufv1, Ndufv2, Ndufv3, Necab3, Necap2, Nectin1, Nectin2, Nedd1, Nedd4,
Nedd4l, Nedd8, Nedd9, Negr1, Neil2, Neil3, Nek1, Nek11, Nek2, Nek4, Nek5, Nek6, Nek7, Nek8, Nek9, Nelfa, Nelfb, Nelfe, Nell2, Nemf, Nemp1, Nemp2, Nes, Net1, Neu1,
Neurl1b, Neurl2, Neurl3, Neurl4, Neurod4, Neurog1, Nf1, Nf2, Nfam1, Nfat5, Nfatc2, Nfatc2ip, Nfatc3, Nfe2l1, Nfe2l2, Nfia, Nfib, Nfic, Nfil3, Nfix, Nfkb1, Nfkb2, Nfkbia, Nfkbib, Nfkbid,
Nfkbie, Nfkbil1, Nfkbiz, Nfrkb, Nfs1, Nfu1, Nfxl1, Nfya, Nfyb, Nfyc, Ngdn, Ngef, Ngf, Ngly1, Ngrn, Nherf1, Nhlrc1, Nhlrc3, Nhp2, Nhs, Niban1, Niban2, Niban3, Nicn1, Nid2,
Nif3l1, Nifk, Nin, Ninj1, Ninj2, Ninl, Nip7, Nipa1, Nipa2, Nipal3, Nipbl, Nipsnap2, Nipsnap3b, Nisch, Nit1, Nit2, Nkain1, Nkain4, Nkap, Nkapd1, Nkapl, Nkd1, Nkiras1, Nkiras2, Nkrf,
Nktr, Nkx1-1, Nkx2-2, Nkx6-2, Nle1, Nlgn2, Nlk, Nlrc4, Nlrp10, Nlrp1a, Nlrp1b, Nlrp3, Nlrx1, Nmbr, Nmd3, Nme1, Nme2, Nme3, Nme6, Nme7, Nme8, Nmi, Nmnat1, Nmnat3, Nmral1,
Nmrk1, Nmt1, Nmt2, Nnt, Noa1, Noazfp, Nob1, Noc2l, Noc3l, Noc4l, Noct, Nod1, Nod2, Nog, Nol10, Nol11, Nol12, Nol4l, Nol6, Nol8, Nol9, Nom1, Nomo1, Nono, Nop14,
Nop16, Nop2, Nop53, Nop56, Nop58, Nop9, Nopchap1, Nos2, Nosip, Nostrin, Notch1, Notch3, Notch4, Notum, Nova2, Nox4, Noxo1, Npas1, Npas2, Npat, Npb, Npc1, Npc2, Npcd, Npdc1,
Npepl1, Npepps, Npff, Npffr1, Nphp1, Nphp3, Nphp4, Nploc4, Npm3, Npnt, Nppb, Npr1, Npr2, Npr3, Nprl2, Nprl3, Nptn, Nptx2, Nptxr, Nqo1, Nqo2, Nr0b2, Nr1d1, Nr1d2, Nr1h2,
Nr1h3, Nr2c1, Nr2c2, Nr2f1, Nr2f2, Nr2f6, Nr3c2, Nr4a1, Nr4a2, Nr4a3, Nr5a2, Nr6a1, Nradd, Nras, Nrbf2, Nrbp1, Nrdc, Nrde2, Nrep, Nrf1, Nrg2, Nrg4, Nrip1, Nrm, Nrp1,
Nrp2, Nrros, Nrtn, Nrxn1, Nrxn2, Nsa2, Nsd2, Nsd3, Nsdhl, Nsf, Nsfl1c, Nsg1, Nsl1, Nsmaf, Nsmce1, Nsmce2, Nsmce3, Nsmce4a, Nsrp1, Nsun2, Nsun3, Nsun4, Nsun5, Nsun6, Nsun7,
Nt5c, Nt5c1a, Nt5c2, Nt5c3, Nt5c3b, Nt5dc1, Nt5dc3, Nt5m, Ntan1, Ntaq1, Ntf5, Nthl1, Ntm, Ntmt1, Ntn1, Ntn3, Ntn4, Ntpcr, Nuak1, Nub1, Nubp1, Nubp2, Nubpl, Nucb1, Nucb2,
Nucks1, Nucleolin, Nudcd1, Nudcd2, Nudt1, Nudt13, Nudt16, Nudt16l1, Nudt18, Nudt19, Nudt2, Nudt21, Nudt22, Nudt3, Nudt4, Nudt5, Nudt6, Nudt8, Nudt9, Nuf2, Nufip1, Nufip2, Nuggc, Numa1, Numb,
Numbl, Nup107, Nup133, Nup153, Nup155, Nup188, Nup205, Nup210, Nup214, Nup35, Nup37, Nup42, Nup43, Nup50, Nup54, Nup58, Nup85, Nup88, Nup93, Nupr1, Nupr2, Nusap1, Nutf2, Nvl, Nwd1,
Nxf1, Nxn, Nxpe3, Nxpe5, Nxph3, Nxph4, Nxt2, Nyap1, Nynrin, Oacyl, Oaf, Oard1, Oas1a, Oas1b, Oas1c, Oas2, Oas3, Oasl1, Oasl2, Oat, Oaz1, Oaz2, Obi1, Obsl1, Oca2,
Ocel1, Ociad1, Odad1, Odad3, Odad4, Odc1, Odf2, Odr4, Oga, Ogdh, Ogfod1, Ogfod2, Ogfod3, Ogfr, Ogfrl1, Ogg1, Ogt, Oip5, Oit3, Ola1, Olfm1, Olfm3, Olfml2b, Olfml3, Olig1,
Oma1, Omg, Onecut1, Opa1, Opcml, Ophn1, Oplah, Opn3, Oprd1, Optn, Or10aa1, Or12j3, Or2h2, Or2y1f, Or51r1, Or52b3, Or5v1, Orai1, Orai2, Orai3, Orc1, Orc2, Orc3, Orc4, Orc5,
Orc6, Ormdl1, Ormdl2, Ormdl3, Os9, Osbp, Osbp2, Osbpl10, Osbpl1a, Osbpl2, Osbpl5, Osbpl8, Osbpl9, Oscp1, Oser1, Osgep, Osgepl1, Osgin1, Osgin2, Osm, Osmr, Ost4, Ostc, Ostf1, Ostm1,
Otub1, Otub2, Otud1, Otud3, Otud4, Otud5, Otud6b, Otud7b, Otulin, Otulinl, Otx1, Ovca2, Oxa1l, Oxld1, Oxnad1, Oxr1, Oxsm, Oxsr1, P2rx1, P2rx4, P2rx5, P2rx6, P2rx7, P2ry10b, P2ry12,
P2ry13, P2ry14, P2ry2, P2ry6, P3h1, P3h3, P4ha1, P4ha2, P4ha3, P4hb, P4htm, Pa2g4, Pabir1, Pabir2, Pabpc1, Pabpc4, Pabpn1, Pacc1, Pacrg, Pacrgl, Pacs1, Pacsin2, Padi2, Paf1, Pafah1b1,
Pafah1b2, Pafah1b3, Pafah2, Pag1, Pagr1b, Paics, Paip1, Paip2, Paip2b, Pak1ip1, Pak2, Pak4, Pakap, Palb2, Pald1, Palld, Palm3, Pals1, Pals2, Pam, Pan3, Pank1, Pank2, Pank3, Pank4,
Panx1, Papln, Papola, Papolb, Papolg, Papss1, Paqr3, Paqr4, Paqr5, Paqr7, Pard3, Pard3b, Pard6a, Pard6g, Parg, Park7, Parl, Parp10, Parp11, Parp12, Parp14, Parp16, Parp2, Parp3, Parp4,
Parp6, Parp9, Parpbp, Pars2, Parva, Parvb, Parvg, Pask, Pate2, Patj, Patl1, Patz1, Pax1, Pax5, Pax6, Paxbp1, Paxip1, Paxx, Pbdc1, Pbk, Pbld1, Pbld2, Pbrm1, Pbx1, Pbx2,
Pbx3, Pbx4, Pcbd2, Pcbp1, Pcbp3, Pcbp4, Pcca, Pccb, Pcdh1, Pcdh19, Pcdh7, Pcdhgc3, Pced1a, Pced1b, Pcf11, Pcgf1, Pcgf2, Pcgf3, Pcgf5, Pcgf6, Pcid2, Pcif1, Pclaf, Pclo, Pcmt1,
Pcmtd1, Pcmtd2, Pcna, Pcnp, Pcnt, Pcnx2, Pcnx3, Pcnx4, Pcolce, Pcp4l1, Pcsk4, Pcsk6, Pcsk7, Pctp, Pcx, Pcyox1, Pcyox1l, Pcyt1a, Pcyt2, Pdap1, Pdcd1, Pdcd10, Pdcd11, Pdcd1lg2, Pdcd2,
Pdcd2l, Pdcd4, Pdcd5, Pdcd6, Pdcd6ip, Pdcd7, Pdcl, Pdcl3, Pde10a, Pde12, Pde3b, Pde4a, Pde4b, Pde4d, Pde4dip, Pde5a, Pde6d, Pde7a, Pde7b, Pde8a, Pde8b, Pdf, Pdgfa, Pdgfb, Pdgfc,
Pdhb, Pdhx, Pdia3, Pdia4, Pdia6, Pdik1l, Pdk1, Pdk2, Pdk3, Pdk4, Pdlim1, Pdlim2, Pdlim5, Pdlim7, Pdp1, Pdpk1, Pdpr, Pdrg1, Pds5a, Pds5b, Pdss1, Pdss2, Pdxdc1, Pdxk, Pdxp,
Pdyn, Pdzd11, Pdzd2, Pdzd9, Pdzk1ip1, Pdzrn3, Pea15a, Peak1, Pebp1, Pecam1, Peds1, Pef1, Peli1, Peli2, Pelo, Pelp1, Pemt, Penk, Per1, Per2, Per3, Perp, Pes1, Pet100, Pet117,
Pex1, Pex10, Pex11b, Pex12, Pex13, Pex14, Pex16, Pex19, Pex26, Pex3, Pex5, Pex5l, Pex6, Pex7, Pf4, Pfas, Pfdn2, Pfdn5, Pfdn6, Pfkfb1, Pfkfb2, Pfkfb3, Pfkfb4, Pfkm, Pfkp,
Pfn1, Pfn2, Pfn4, Pgam1, Pgam5, Pgap1, Pgap2, Pgap3, Pgap4, Pgap6, Pgbd1, Pgbd5, Pgd, Pgf, Pgghg, Pggt1b, Pgk1, Pgls, Pgm2, Pgm2l1, Pgm3, Pgp, Pgpep1, Pgrmc1, Pgrmc2,
Pgs1, Phactr2, Phactr4, Phax, Phb1, Phb2, Phc2, Phc3, Pheta1, Pheta2, Phf1, Phf10, Phf11, Phf11b, Phf12, Phf13, Phf14, Phf19, Phf20, Phf20l1, Phf21a, Phf21b, Phf23, Phf24, Phf3,
Phf5a, Phf6, Phf7, Phf8, Phgdh, Phgr1, Phip, Phka1, Phkb, Phkg2, Phlda1, Phlda3, Phldb1, Phlpp1, Phlpp2, Phospho1, Phospho2, Phpt1, Phrf1, Phtf1, Phtf2, Phyh, Phyhd1, Phyhipl, Pi16,
Pi4k2a, Pi4k2b, Pi4ka, Pi4kb, Pias1, Pias2, Pias3, Pias4, Pibf1, Picalm, Pick1, Pid1, Pidd1, Pierce2, Piezo1, Piezo2, Pif1, Piga, Pigb, Pigc, Pigf, Pigg, Pigh, Pigk, Pigl,
Pigm, Pign, Pigo, Pigp, Pigq, Pigs, Pigt, Pigu, Pigv, Pigw, Pigx, Pigyl, Pigz, Pih1d1, Pih1d2, Pik3ap1, Pik3c2a, Pik3c2b, Pik3c3, Pik3ca, Pik3cb, Pik3cd, Pik3cg, Pik3ip1, Pik3r1,
Pik3r2, Pik3r3, Pik3r4, Pik3r5, Pik3r6, Pikfyve, Pilra, Pilrb1, Pilrb2, Pim2, Pim3, Pimreg, Pin1, Pin4, Pink1, Pinx1, Pip4k2a, Pip4k2b, Pip4k2c, Pip4p1, Pip4p2, Pip5k1b, Pip5k1c, Pirb, Pisd,
Pithd1, Pitpna, Pitpnb, Pitpnc1, Pitpnm1, Pitx3, Pja2, Pjvk, Pkd1, Pkd2l2, Pkdcc, Pkdrej, Pkib, Pkig, Pkm, Pkmyt1, Pkn1, Pkn2, Pkn3, Pknox1, Pkp4, Pla1a, Pla2g12a, Pla2g15, Pla2g2c,
Pla2g4a, Pla2g6, Plaa, Plaat3, Plaat5, Plag1, Plagl1, Plagl2, Plat, Plau, Plbd2, Plcb1, Plcb2, Plcb3, Plcb4, Plcd3, Plcg1, Plcg2, Plcl1, Plcl2, Plcxd2, Pld1, Pld2, Pld3, Pld4,
Pld5, Plec, Plek, Plekha1, Plekha2, Plekha3, Plekha4, Plekha7, Plekha8, Plekhb2, Plekhf1, Plekhf2, Plekhg2, Plekhg3, Plekhg4, Plekhg5, Plekhh1, Plekhh2, Plekhh3, Plekhj1, Plekhm1, Plekhm2, Plekhm3, Plekho1, Plekho2,
Plgrkt, Plin2, Plin3, Plk1, Plk3, Plk4, Plod3, Plpbp, Plpp1, Plpp2, Plpp3, Plpp5, Plpp6, Plppr3, Plrg1, Plscr3, Pltp, Plvap, Plxdc1, Plxdc2, Plxna1, Plxna2, Plxna3, Plxnb1, Plxnb3,
Plxnc1, Plxnd1, Pm20d2, Pmaip1, Pmel, Pmepa1, Pmf1, Pml, Pmm1, Pmm2, Pmp22, Pmpca, Pmpcb, Pms1, Pms2, Pmvk, Pnck, Pnisr, Pnkd, Pnkp, Pnldc1, Pnma1, Pnma2, Pnn, Pno1,
Pnp, Pnp2, Pnpla2, Pnpla3, Pnpla6, Pnpla7, Pnpla8, Pnpo, Pnpt1, Pnrc1, Pnrc2, Poc1a, Poc1b, Poc5, Podn, Podxl, Podxl2, Pofut1, Pofut2, Pofut4, Pogk, Poglut1, Poglut2, Poglut3, Pogz,
Pola1, Pola2, Polb, Pold1, Pold2, Pold3, Poldip2, Poldip3, Pole, Pole3, Pole4, Polg, Polg2, Polh, Poli, Polk, Poll, Polm, Poln, Polq, Polr1a, Polr1b, Polr1c, Polr1d, Polr1e,
Polr1f, Polr1g, Polr1h, Polr1has, Polr2a, Polr2b, Polr2d, Polr2e, Polr2f, Polr2g, Polr2h, Polr2i, Polr2j, Polr2k, Polr2l, Polr2m, Polr3a, Polr3b, Polr3c, Polr3d, Polr3e, Polr3f, Polr3g, Polr3gl, Polr3h,
Polr3k, Polrmt, Pom121, Pomgnt1, Pomk, Pomp, Pomt1, Pomt2, Pon2, Pon3, Pop1, Pop4, Pop5, Pop7, Popdc1, Popdc2, Popdc3, Por, Pot1a, Pou2f1, Pou4f2, Pou5f1, Pou6f1, Ppa1, Ppa2,
Ppan, Ppara, Ppard, Pparg, Ppargc1b, Ppat, Ppcdc, Ppcs, Ppdpf, Ppef2, Ppfia1, Ppfia3, Ppfia4, Ppfibp1, Ppfibp2, Pphln1, Ppia, Ppib, Ppic, Ppid, Ppie, Ppig, Ppih, Ppil1, Ppil3,
Ppil4, Ppil6, Ppip5k1, Ppip5k2, Ppm1a, Ppm1b, Ppm1d, Ppm1e, Ppm1f, Ppm1g, Ppm1h, Ppm1k, Ppm1l, Ppm1m, Ppme1, Ppox, Ppp1ca, Ppp1cb, Ppp1cc, Ppp1r10, Ppp1r11, Ppp1r12a, Ppp1r12b, Ppp1r12c, Ppp1r13b,
Ppp1r13l, Ppp1r14b, Ppp1r15a, Ppp1r15b, Ppp1r16a, Ppp1r18, Ppp1r2, Ppp1r21, Ppp1r26, Ppp1r35, Ppp1r37, Ppp1r3b, Ppp1r3d, Ppp1r3e, Ppp1r3f, Ppp1r7, Ppp1r8, Ppp1r9a, Ppp1r9b, Ppp2ca, Ppp2cb, Ppp2r1a, Ppp2r1b, Ppp2r2d, Ppp2r3a,
Ppp2r3c, Ppp2r3d, Ppp2r5a, Ppp2r5b, Ppp2r5d, Ppp2r5e, Ppp3ca, Ppp3cb, Ppp3cc, Ppp3r1, Ppp4c, Ppp4r1, Ppp4r2, Ppp4r3a, Ppp4r3b, Ppp4r4, Ppp5c, Ppp6c, Ppp6r1, Ppp6r3, Pprc1, Ppt2, Pptc7, Ppwd1, Pqbp1,
Pradc1, Praf2, Prag1, Pramel12, Prc1, Prcc, Prcp, Prdm1, Prdm10, Prdm11, Prdm15, Prdm16, Prdm2, Prdm4, Prdm5, Prdm6, Prdm9, Prdx1, Prdx2, Prdx3, Prdx5, Prdx6, Preb, Prelid1, Prelid2,
Prelid3a, Prelid3b, Prep, Prepl, Prex1, Prickle1, Prickle2, Prickle3, Prim1, Prim2, Prima1, Primpol, Prkaa1, Prkaa2, Prkab1, Prkab2, Prkaca, Prkacb, Prkag1, Prkag2, Prkar1a, Prkar1b, Prkar2a, Prkar2b, Prkca,
Prkcb, Prkcd, Prkce, Prkch, Prkci, Prkcq, Prkcsh, Prkcz, Prkd2, Prkd3, Prkdc, Prkn, Prkra, Prkrip1, Prkx, Prmt2, Prmt3, Prmt5, Prmt7, Prmt9, Prn, Prnp, Procr, Prodh, Prokr1,
Prorp, Prorsd1, Pros1, Proser1, Proser2, Proser3, Prpf18, Prpf19, Prpf3, Prpf31, Prpf38a, Prpf38b, Prpf39, Prpf4, Prpf40a, Prpf40b, Prpf4b, Prpf6, Prpf8, Prps1l3, Prpsap1, Prr11, Prr12, Prr13, Prr14,
Prr14l, Prr19, Prr3, Prr33, Prr5, Prrc1, Prrc2a, Prrc2b, Prrc2c, Prrg2, Prrg4, Prrt2, Prrx2, Prss16, Prss23, Prss27, Prss36, Prss43, Prss50, Prtn3, Prune1, Prune2, Prx, Prxl2a, Prxl2b,
Psap, Psat1, Psd4, Psen1, Psen2, Psenen, Psip1, Pskh1, Psma1, Psma2, Psma3, Psma4, Psma5, Psma6, Psma7, Psmb1, Psmb2, Psmb3, Psmb4, Psmb5, Psmb6, Psmb7, Psmb8, Psmb9, Psmc1,
Psmc2, Psmc3, Psmc3ip, Psmc4, Psmc5, Psmc6, Psmd1, Psmd10, Psmd11, Psmd12, Psmd13, Psmd3, Psmd4, Psmd5, Psmd6, Psmd7, Psmd8, Psmd9, Psme1, Psme2, Psme3, Psme3ip1, Psme4, Psmf1, Psmg1,
Psmg2, Psmg3, Psmg4, Pspc1, Psph, Psrc1, Pstk, Pstpip1, Ptbp1, Ptbp3, Ptcd1, Ptcd2, Ptcd3, Ptch1, Ptch2, Ptchd1, Ptdss1, Ptdss2, Pten, Pter, Ptger2, Ptger3, Ptger4, Ptges2, Ptges3,
Ptges3l, Ptgfrn, Ptgr2, Ptgr3, Ptgs1, Ptgs2, Pth1r, Ptk2, Ptk2b, Ptma, Ptms, Ptov1, Ptp4a1, Ptp4a2, Ptp4a3, Ptpa, Ptpdc1, Ptpn1, Ptpn11, Ptpn12, Ptpn13, Ptpn14, Ptpn18, Ptpn2, Ptpn21,
Ptpn22, Ptpn23, Ptpn3, Ptpn4, Ptpn6, Ptpn7, Ptpn9, Ptpra, Ptprb, Ptprc, Ptprd, Ptpre, Ptprg, Ptprj, Ptprk, Ptprm, Ptprn2, Ptpro, Ptprs, Ptprz1, Ptrh1, Ptrh2, Ptrhd1, Pts, Pttg1,
Pttg1ip, Puf60, Pum1, Pum2, Pum3, Pura, Purb, Purg, Pus1, Pus10, Pus3, Pus7, Pus7l, Pusl1, Pvr, Pwp2, Pwwp2a, Pwwp2b, Pwwp3a, Pxdn, Pxk, Pxmp2, Pxmp4, Pxn, Pxylp1,
Pycard, Pycr1, Pycr2, Pycr3, Pygb, Pygl, Pygo1, Pygo2, Pym1, Pyroxd1, Pyroxd2, Qars1, Qdpr, Qki, Qng1, Qpctl, Qrich1, Qrsl1, Qser1, Qsox1, Qtgal, Qtman, Qtrt1, Qtrt2, R3hcc1,
R3hcc1l, R3hdm1, R3hdm2, R3hdm4, Rab10, Rab11a, Rab11b, Rab11fip1, Rab11fip2, Rab11fip3, Rab11fip4, Rab11fip5, Rab12, Rab13, Rab14, Rab15, Rab18, Rab1a, Rab21, Rab22a, Rab24, Rab26, Rab27a, Rab28, Rab29,
Rab2b, Rab30, Rab32, Rab33b, Rab34, Rab35, Rab36, Rab39a, Rab3a, Rab3d, Rab3gap1, Rab3gap2, Rab3ip, Rab40b, Rab40c, Rab43, Rab4a, Rab4b, Rab5a, Rab5b, Rab5c, Rab5if, Rab6a, Rab6b, Rab7,
Rab7b, Rab8a, Rab8b, Rabep1, Rabep2, Rabepk, Rabgap1, Rabgap1l, Rabgef1, Rabggta, Rabggtb, Rabif, Rabl2, Rabl3, Rabl6, Rac1, Rac2, Rac3, Racgap1, Rack1, Rad1, Rad17, Rad18, Rad21, Rad23a,
Rad23b, Rad50, Rad51, Rad51ap1, Rad51b, Rad51c, Rad52, Rad54b, Rad54l, Rad54l2, Rad9a, Rad9b, Radil, Rae1, Raet1e, Raf1, Rai1, Rai14, Rala, Ralb, Ralbp1, Ralgapa1, Ralgapa2, Ralgapb, Ralgds,
Ralgps1, Ralgps2, Raly, Ramac, Ramacl, Ramp2, Ran, Ranbp1, Ranbp10, Ranbp17, Ranbp2, Ranbp6, Ranbp9, Rangap1, Rangrf, Rap1b, Rap1gap, Rap1gap2, Rap1gds1, Rap2a, Rap2c, Rapgef1, Rapgef2, Rapgef3, Rapgef4,
Rapgef6, Rapgefl1, Raph1, Rapsn, Rara, Rarg, Rars1, Rars2, Rasa1, Rasa2, Rasa3, Rasa4, Rasal1, Rasal2, Rasal3, Rasd1, Rasd2, Rasef, Rasgef1c, Rasgrf2, Rasgrp1, Rasgrp2, Rasgrp3, Rasgrp4, Rasl11a,
Rasl11b, Rasl2-9, Rassf1, Rassf2, Rassf3, Rassf5, Rassf7, Rassf8, Raver1, Raver2, Rb1, Rb1cc1, Rbak, Rbbp4, Rbbp5, Rbbp6, Rbbp7, Rbbp8, Rbbp9, Rbck1, Rbfa, Rbfox3, Rbis, Rbks, Rbl1,
Rbl2, Rbm10, Rbm12, Rbm14, Rbm15, Rbm15b, Rbm17, Rbm18, Rbm19, Rbm20, Rbm22, Rbm24, Rbm25, Rbm26, Rbm27, Rbm3, Rbm33, Rbm34, Rbm38, Rbm39, Rbm4, Rbm42, Rbm43, Rbm45, Rbm46,
Rbm47, Rbm48, Rbm4b, Rbm5, Rbm6, Rbm7, Rbm8a, Rbms1, Rbms2, Rbmx, Rbmx2, Rbmxl1, Rbpj, Rbpms, Rbsn, Rbx1, Rc3h2, Rcan1, Rcan3, Rcbtb1, Rcbtb2, Rcc1, Rcc1l, Rcc2, Rccd1,
Rce1, Rchy1, Rcl1, Rcn1, Rcn2, Rcor1, Rcor2, Rcor3, Rcsd1, Rdh10, Rdh11, Rdh13, Rdh14, Rdh5, Rdm1, Rdx, Reck, Recql, Recql4, Recql5, Reep3, Reep4, Reep5, Reep6, Rela,
Relb, Relch, Rell1, Rell2, Reln, Relt, Renbp, Repin1, Reps1, Rer1, Rere, Resf1, Rest, Retreg1, Retreg2, Retreg3, Retsat, Rev1, Rev3l, Rex1bd, Rexo1, Rexo2, Rexo4, Rexo5, Rfc1,
Rfc2, Rfc3, Rfc4, Rfc5, Rfesd, Rffl, Rfk, Rflnb, Rfng, Rft1, Rftn1, Rfwd3, Rfx2, Rfx3, Rfx4, Rfx5, Rfx7, Rfxank, Rfxap, Rgcc, Rgl1, Rgl2, Rgma, Rgmb, Rgp1,
Rgs1, Rgs10, Rgs12, Rgs14, Rgs18, Rgs19, Rgs2, Rgs3, Rgs6, Rgs7, Rgs7bp, Rgs9, Rgs9bp, Rgsl1, Rhbdd3, Rhbdf1, Rhbdl3, Rheb, Rhebl1, Rhno1, Rhoa, Rhob, Rhobtb1, Rhobtb2, Rhobtb3,
Rhoc, Rhof, Rhog, Rhoh, Rhoj, Rhoq, Rhot1, Rhot2, Rhou, Rhox5, Ribc2, Ric1, Ric8a, Ric8b, Rictor, Rida, Rigi, Rilp, Rilpl1, Rimkla, Rimklb, Rims2, Rims4, Rin1, Rin2,
Rin3, Ring1, Rint1, Riok1, Riok2, Riok3, Riox1, Riox2, Ripk1, Ripk2, Ripk3, Ripk4, Ripor1, Ripor2, Ripor3, Ripply3, Rita1, Rlf, Rmc1, Rmdn1, Rmdn3, Rmi1, Rmi2, Rmnd1, Rmnd5a,
Rmnd5b, Rmp64, Rnase4, Rnase6, Rnaseh2a, Rnaseh2b, Rnaseh2c, Rnasek, Rnasel, Rnd2, Rnd3, Rnf10, Rnf103, Rnf111, Rnf113a1, Rnf114, Rnf115, Rnf121, Rnf122, Rnf123, Rnf126, Rnf128, Rnf13, Rnf130, Rnf135,
Rnf138, Rnf139, Rnf14, Rnf141, Rnf144b, Rnf145, Rnf146, Rnf149, Rnf157, Rnf166, Rnf167, Rnf168, Rnf169, Rnf170, Rnf181, Rnf182, Rnf185, Rnf187, Rnf19b, Rnf2, Rnf20, Rnf213, Rnf214, Rnf215, Rnf216,
Rnf217, Rnf220, Rnf227, Rnf24, Rnf25, Rnf26, Rnf26rt, Rnf31, Rnf34, Rnf38, Rnf39, Rnf4, Rnf40, Rnf41, Rnf43, Rnf44, Rnf5, Rnf6, Rnf7, Rnf8, Rnft1, Rnft2, Rngtt, Rnh1, Rnls,
Rnmt, Rnpc3, Rnpep, Rnpepl1, Rnps1, Ro60, Rock1, Rock2, Rogdi, Rom1, Romo1, Ropn1l, Ror2, Rora, Rpa1, Rpa3, Rpain, Rpap1, Rpap2, Rpap3, Rpe, Rpf1, Rpf2, Rpgr, Rpgrip1,
Rpgrip1l, Rph3a, Rpia, Rpl10, Rpl10a, Rpl11, Rpl12, Rpl13, Rpl13a, Rpl14, Rpl15, Rpl17, Rpl18, Rpl18a, Rpl19, Rpl21, Rpl22, Rpl22l1, Rpl23, Rpl23a, Rpl24, Rpl26, Rpl27, Rpl28, Rpl29,
Rpl3, Rpl30, Rpl31, Rpl32, Rpl35, Rpl35a, Rpl36, Rpl36a, Rpl37, Rpl37a, Rpl38, Rpl39, Rpl4, Rpl41, Rpl5, Rpl6, Rpl7, Rpl7a, Rpl7l1, Rpl9, Rplp0, Rplp1, Rplp2, Rpn1, Rpn2,
Rpp14, Rpp21, Rpp25l, Rpp30, Rpp38, Rpp40, Rprd1a, Rprd1b, Rprd2, Rprml, Rps10, Rps11, Rps12, Rps13, Rps14, Rps15, Rps17, Rps18, Rps19, Rps19bp1, Rps2, Rps20, Rps21, Rps23, Rps25,
Rps26, Rps27, Rps27a, Rps27l, Rps28, Rps29, Rps3, Rps3a1, Rps5, Rps6, Rps6ka1, Rps6ka2, Rps6ka3, Rps6ka4, Rps6ka5, Rps6kb1, Rps6kb2, Rps6kc1, Rps7, Rps8, Rps9, Rpsa, Rptor, Rpusd1, Rpusd2,
Rpusd3, Rpusd4, Rrad, Rraga, Rragc, Rragd, Rras2, Rreb1, Rrm2, Rrm2b, Rrn3, Rrp12, Rrp15, Rrp1b, Rrp36, Rrp7a, Rrp8, Rrp9, Rrs1, Rsad1, Rsad2, Rsbn1, Rsbn1l, Rsf1, Rsl1,
Rsl1d1, Rsl24d1, Rsph3a, Rsph3b, Rsph9, Rspo1, Rspo4, Rspry1, Rsrc1, Rsrc2, Rsrp1, Rsu1, Rtca, Rtcb, Rtel1, Rtf1, Rtf2, Rtkn2, Rtl5, Rtn1, Rtn2, Rtn4, Rtn4ip1, Rtn4r, Rtp3,
Rtp4, Rtraf, Rttn, Rubcn, Rubcnl, Rufy1, Rufy2, Rufy3, Rufy4, Rundc1, Rundc3a, Rundc3b, Runx1t1, Runx2, Runx3, Rusc1, Rusc2, Rusf1, Ruvbl1, Rwdd1, Rwdd2a, Rwdd2b, Rwdd3, Rwdd4a, Rxra,
Rxrb, Rxylt1, Rybp, Ryk, S100a1, S100a2, S100a4, S100a6, S100a8, S100pbp, S1pr1, Saal1, Sack1d, Sack1f, Sack1g, Sack1h, Sacm1l, Sae1, Safb, Safb2, Sag, Sall3, Sall4, Samd1, Samd10,
Samd11, Samd13, Samd15, Samd4, Samd5, Samd8, Samhd1, Samm50, Samsn1, Samtor, Sanbr, Sap25, Sap30, Sap30bp, Sap30l, Sapcd2, Sar1a, Sar1b, Saraf, Sardh, Sarm1, Sarnp, Sars1, Sars2, Sart1,
Sart3, Sash1, Sash3, Sass6, Sat1, Satb1, Satb2, Sav1, Saxo2, Saxo6, Saysd1, Sbds, Sbf1, Sbf2, Sbk1, Sbno1, Sbno2, Sc5d, Scaf1, Scaf11, Scaf4, Scaf8, Scamp2, Scamp3, Scamp4,
Scamp5, Scand1, Scap, Scarb1, Scarb2, Scarf1, Scarf2, Sccpdh, Scd1, Scd2, Scd4, Scfd1, Scfd2, Scg3, Schip1, Scimp, Sclt1, Scly, Scmh1, Scml4, Scn2b, Scn3a, Scn3b, Scn4a, Scn5a,
Scn8a, Scnm1, Sco1, Sco2, Scoc, Scp2, Scpep1, Scrib, Scrn2, Scrn3, Scrt1, Scrt2, Scube2, Scyl1, Scyl2, Scyl3, Sdad1, Sdc1, Sdc3, Sdcbp, Sdccag8, Sde2, Sdf2, Sdf4, Sdha,
Sdhaf2, Sdhaf3, Sdhaf4, Sdhb, Sdhc, Sdhd, Sdk1, Sdr42e1, Sec11a, Sec11c, Sec13, Sec14l1, Sec14l2, Sec16a, Sec16b, Sec22a, Sec22b, Sec22c, Sec23a, Sec23b, Sec23ip, Sec24a, Sec24b, Sec24d, Sec31a,
Sec61a1, Sec61a2, Sec61b, Sec61g, Sec63, Secisbp2, Secisbp2l, Seh1l, Selenbp1, Selenof, Selenoh, Selenoi, Selenok, Selenom, Selenon, Selenop, Selenos, Selenot, Selenow, Selplg, Sema3b, Sema3c, Sema3f, Sema4a, Sema4b,
Sema4c, Sema4d, Sema5b, Sema6a, Sema6b, Sema6c, Sema6d, Senp1, Senp2, Senp3, Senp5, Senp6, Senp7, Senp8, Sephs1, Sephs2, Sepsecs, Septin1, Septin10, Septin11, Septin2, Septin3, Septin7, Septin8, Septin9,
Serac1, Serbp1, Serf1, Serf2, Sergef, Serhl, Serinc1, Serinc2, Serinc4, Serinc5, Serp1, Serp2, Serpina3f, Serpinb10, Serpinb12, Serpinb6a, Serpinb6b, Serpinb7, Serpinb8, Serpinb9, Serpinf1, Serpinh1, Serpini1, Sertad1, Sertad2,
Sertad3, Sertad4, Sesn1, Sesn3, Sestd1, Set, Setbp1, Setd1a, Setd1b, Setd2, Setd3, Setd5, Setd6, Setd7, Setdb2, Setmar, Setx, Sez6, Sez6l2, Sf1, Sf3a1, Sf3a2, Sf3a3, Sf3b1, Sf3b2,
Sf3b3, Sf3b4, Sf3b6, Sfi1, Sfmbt1, Sfpq, Sfr1, Sfrp2, Sfswap, Sft2d1, Sft2d2, Sfxn1, Sfxn2, Sfxn4, Sfxn5, Sgcb, Sgcd, Sgf29, Sgk1, Sgk3, Sgms1, Sgms2, Sgo1, Sgo2, Sgpl1
